Stat4 (signal transducer and activator of transcription 4) (part 3 of 3)
Mus musculus, TFLink, small- and large-scale evidence

Targets, continued:
Rab3a, Rab3d, Rab3gap2, Rab3il1, Rab40c, Rab5a, Rab5b, Rab5c, Rab5if, Rab6a, Rab7, Rab8a, Rabac1, Rabgap1, Rabgap1l, Rabgef1, Rabggta, Rabggtb, Rabif, Rabl3, Rabl6, Rac1, Rac2, Rac3, Rad1,
Rad17, Rad18, Rad21, Rad23a, Rad23b, Rad50, Rad51ap1, Rad51b, Rad51c, Rad51d, Rad54b, Rad54l, Rad9b, Rae1, Raf1, Rai1, Rai14, Ralbp1, Ralgapa1, Ralgapa2, Ralgapb, Ralgds, Ralgps2, Raly, Ramp1,
Ran, Ranbp1, Ranbp10, Ranbp2, Ranbp3, Ranbp6, Ranbp9, Rangap1, Rap1b, Rap1gds1, Rap2a, Rap2c, Rapgef1, Rapgef2, Rapgef3, Rapgef6, Raph1, Rapsn, Rara, Rarg, Rars1, Rars2, Rasa1, Rasal1, Rasal2,
Rasal3, Rasgrp1, Rasgrp2, Rasgrp4, Rasl10b, Rasl11a, Rassf1, Rassf5, Rb1cc1, Rbak, Rbbp6, Rbbp7, Rbbp8, Rbck1, Rbfa, Rbfox3, Rbis, Rbks, Rbl2, Rbm10, Rbm11, Rbm12, Rbm12b2, Rbm15, Rbm15b,
Rbm17, Rbm18, Rbm19, Rbm20, Rbm22, Rbm25, Rbm27, Rbm3, Rbm33, Rbm34, Rbm38, Rbm39, Rbm4, Rbm42, Rbm43, Rbm45, Rbm48, Rbm4b, Rbm5, Rbm6, Rbm7, Rbm8a, Rbms2, Rbpms, Rbsn,
Rbx1, Rc3h1, Rc3h2, Rcan1, Rcbtb1, Rcbtb2, Rcc1, Rcc1l, Rcc2, Rccd1, Rce1, Rchy1, Rcor1, Rcsd1, Rdh1, Rdh13, Rdh16f1, Rdm1, Recql, Recql4, Recql5, Reep3, Reep4, Relb, Relch,
Relt, Repin1, Reps1, Rer1, Rerg, Resf1, Rest, Retreg1, Retreg2, Retreg3, Retsat, Rev1, Rev3l, Rex1bd, Rexo1, Rexo2, Rexo5, Rfc1, Rfc2, Rfc3, Rfc4, Rfesd, Rffl, Rft1, Rftn1,
Rfx1, Rfx3, Rfx5, Rgcc, Rgl1, Rgl2, Rgp1, Rgs1, Rgs10, Rgs14, Rgs16, Rgs19, Rgs2, Rgs3, Rgs9, Rhbdd1, Rhbdd2, Rhbdd3, Rhbdf2, Rhcg, Rhd, Rheb, Rhoa, Rhobtb1, Rhof,
Rhog, Rhoh, Rhoq, Rhot1, Rhot2, Ribc1, Ric1, Ric8a, Ric8b, Rictor, Rida, Rilpl2, Rin1, Rint1, Riok2, Riok3, Riox1, Riox2, Ripk1, Ripk2, Ripor2, Ripor3, Rit1, Rita1, Rlf,
Rlim, Rmc1, Rmdn1, Rmdn3, Rmi1, Rmi2, Rmnd1, Rmnd5a, Rmnd5b, Rmp64, Rnaseh1, Rnaseh2a, Rnaseh2b, Rnaseh2c, Rnasel, Rnd2, Rnf10, Rnf103, Rnf11, Rnf111, Rnf113a2, Rnf114, Rnf115, Rnf121, Rnf122,
Rnf123, Rnf126, Rnf128, Rnf138, Rnf139, Rnf141, Rnf144a, Rnf145, Rnf149, Rnf150, Rnf157, Rnf166, Rnf168, Rnf169, Rnf181, Rnf182, Rnf185, Rnf187, Rnf19a, Rnf19b, Rnf2, Rnf20, Rnf207, Rnf213, Rnf216,
Rnf220, Rnf227, Rnf24, Rnf25, Rnf26, Rnf31, Rnf34, Rnf38, Rnf4, Rnf40, Rnf41, Rnf44, Rnf7, Rnf8, Rnft1, Rnft2, Rngtt, Rnh1, Rnpc3, Rnpep, Rnps1, Ro60, Robo3, Rock1, Rom1,
Romo1, Ropn1l, Ror1, Rora, Rorc, Rpa1, Rpa3, Rpap2, Rpap3, Rpe, Rpf1, Rpf2, Rpia, Rpl10, Rpl10a, Rpl11, Rpl12, Rpl13, Rpl13a, Rpl14, Rpl15, Rpl17, Rpl18, Rpl18a, Rpl19,
Rpl21, Rpl22, Rpl22l1, Rpl23, Rpl24, Rpl26, Rpl27, Rpl27a, Rpl28, Rpl29, Rpl3, Rpl30, Rpl31, Rpl32, Rpl34, Rpl35, Rpl35a, Rpl36, Rpl36a, Rpl37, Rpl38, Rpl41, Rpl5, Rpl6, Rpl7,
Rpl7a, Rpl7l1, Rpl8, Rpl9, Rplp0, Rplp1, Rplp2, Rpn2, Rpp14, Rpp25l, Rpp30, Rpp38, Rprd1a, Rprd1b, Rprd2, Rps10, Rps11, Rps12, Rps13, Rps14, Rps15, Rps15a, Rps16, Rps17, Rps18,
Rps19, Rps19bp1, Rps2, Rps20, Rps21, Rps23, Rps24, Rps25, Rps26, Rps27, Rps27a, Rps27l, Rps28, Rps3, Rps3a1, Rps4x, Rps5, Rps6, Rps6ka1, Rps6ka2, Rps6ka3, Rps6ka5, Rps6kb1, Rps6kb2, Rps6kc1,
Rps7, Rps8, Rps9, Rpsa, Rptor, Rpusd1, Rpusd2, Rpusd3, Rpusd4, Rrad, Rraga, Rragd, Rras, Rrbp1, Rreb1, Rrm1, Rrm2, Rrm2b, Rrn3, Rrp1, Rrp12, Rrp15, Rrp1b, Rrp36, Rrp8,
Rrp9, Rrs1, Rsad1, Rsad2, Rsbn1, Rsbn1l, Rsf1, Rsl1, Rsl1d1, Rsl24d1, Rsph3b, Rspry1, Rsrc1, Rsrc2, Rsrp1, Rsu1, Rtca, Rtcb, Rtel1, Rtf1, Rtf2, Rtl8b, Rtn2, Rtn3, Rtn4,
Rtn4ip1, Rtraf, Rubcn, Rufy3, Rufy4, Rundc1, Runx2, Runx3, Rusc1, Ruvbl1, Ruvbl2, Rwdd1, Rwdd2a, Rwdd2b, Rwdd3, Rwdd4a, Rxfp1, Rxra, Rxrb, Rxylt1, S100a2, S100a3, S100a4, S100a5, S100a6,
S100pbp, S1pr1, S1pr2, Saal1, Sack1d, Sack1g, Sacm1l, Sacs, Sae1, Safb, Safb2, Sag, Sall2, Samd1, Samd3, Samd4, Samd8, Samhd1, Samm50, Samsn1, Samtor, Sap30, Sap30bp, Sapcd2, Sar1a,
Sar1b, Saraf, Sardh, Sarm1, Sars2, Sart1, Sart3, Sash3, Sass6, Sat1, Satb1, Sav1, Saxo2, Saysd1, Sbds, Sbf1, Sbk1, Sbk2, Sbno1, Sbno2, Sc5d, Scaf1, Scaf11, Scaf4, Scaf8,
Scai, Scamp2, Scamp3, Scamp4, Scarb2, Sccpdh, Scfd1, Scfd2, Scg2, Scgb1c1, Scin, Sclt1, Scml4, Scn1a, Scn1b, Scn3a, Scnm1, Scnn1g, Sco1, Sco2, Scoc, Scp2, Scpep1, Scrib, Scrn3,
Scrt2, Scyl1, Scyl2, Scyl3, Sdad1, Sdc4, Sdcbp, Sdcbp2, Sde2, Sdf2, Sdf4, Sdha, Sdhaf2, Sdhaf3, Sdhaf4, Sdhb, Sdhc, Sdhd, Sdk2, Sec11a, Sec13, Sec14l1, Sec14l2, Sec22b, Sec23a,
Sec23b, Sec23ip, Sec24a, Sec24b, Sec24c, Sec24d, Sec31a, Sec61a1, Sec61a2, Sec62, Secisbp2, Secisbp2l, Sectm1b, Seh1l, Sel1l, Selenbp1, Selenof, Selenoh, Selenoi, Selenok, Selenom, Selenoo, Selenos, Selenot, Selenow,
Sell, Selplg, Sem1, Sema3b, Sema3f, Sema4a, Sema4c, Sema4d, Sema6b, Senp1, Senp2, Senp3, Senp5, Senp7, Senp8, Sepsecs, Septin1, Septin10, Septin11, Septin2, Septin3, Septin7, Septin9, Serac1, Serbp1,
Serf2, Sergef, Serhl, Serinc1, Serinc3, Serinc4, Serinc5, Serp1, Serpina3f, Serpina3g, Serpina3i, Serpinb1a, Serpinb5, Serpinb6a, Serpinb6b, Serpinb9, Serpinf1, Serpini1, Sertad1, Sertad2, Sertad3, Sesn2, Set, Setd1a, Setd3,
Setd5, Setd6, Setdb2, Setmar, Setx, Sf1, Sf3a2, Sf3a3, Sf3b2, Sf3b3, Sf3b4, Sf3b6, Sfi1, Sfpq, Sfr1, Sfswap, Sft2d1, Sfxn2, Sfxn4, Sfxn5, Sgf29, Sgip1, Sgk1, Sgms1, Sgms2,
Sgo2, Sgpl1, Sgsh, Sgsm2, Sgsm3, Sgta, Sgtb, Sh2b1, Sh2b2, Sh2b3, Sh2d1b1, Sh2d2a, Sh2d3c, Sh3bgrl3, Sh3bp2, Sh3bp4, Sh3bp5, Sh3bp5l, Sh3gl1, Sh3glb1, Sh3glb2, Sh3kbp1, Sh3tc1, Sh3yl1, Shank1,
Shank2, Shb, Shc1, Shcbp1, Shcbp1l, Shf, Shisa5, Shkbp1, Shld1, Shld2, Shmt1, Shoc2, Shprh, Shq1, Shroom3, Siae, Siah2, Sidt2, Siglec5, Sigmar1, Sik1, Sik2, Sik3, Sike1, Sil1,
Sin3a, Sin3b, Sinhcaf, Sipa1l3, Sir2l1, Siral2, Sirt1, Sirt2, Sirt3, Sirt4, Sirt6, Six5, Ska1, Ska2, Ska3, Skap1, Skap2, Ski, Skic2, Skic3, Skic8, Skil, Skp1, Skp2, Sla,
Sla2, Slain2, Slamf1, Slamf6, Slamf7, Slamf8, Slbp, Slc10a3, Slc11a1, Slc11a2, Slc12a6, Slc12a7, Slc12a9, Slc13a3, Slc14a1, Slc15a3, Slc16a1, Slc16a3, Slc16a6, Slc17a5, Slc17a9, Slc19a1, Slc1a2, Slc1a4, Slc1a5,
Slc20a1, Slc20a2, Slc22a15, Slc22a21, Slc22a4, Slc22a5, Slc23a2, Slc25a13, Slc25a14, Slc25a15, Slc25a16, Slc25a17, Slc25a19, Slc25a20, Slc25a22, Slc25a23, Slc25a25, Slc25a26, Slc25a29, Slc25a3, Slc25a30, Slc25a32, Slc25a36, Slc25a38, Slc25a39,
Slc25a4, Slc25a40, Slc25a42, Slc25a45, Slc25a46, Slc25a51, Slc26a11, Slc26a2, Slc26a6, Slc27a2, Slc27a4, Slc28a2, Slc29a1, Slc29a3, Slc2a1, Slc2a3, Slc30a5, Slc30a6, Slc30a9, Slc31a1, Slc33a1, Slc35a1, Slc35a4, Slc35a5, Slc35b1,
Slc35b2, Slc35b3, Slc35b4, Slc35c1, Slc35d1, Slc35d3, Slc35e1, Slc35e2, Slc35f2, Slc35f5, Slc35g1, Slc35h1, Slc36a1, Slc36a4, Slc37a1, Slc37a2, Slc37a3, Slc38a10, Slc38a12, Slc38a2, Slc38a6, Slc38a7, Slc38a9, Slc39a1, Slc39a10,
Slc39a13, Slc39a14, Slc39a3, Slc39a4, Slc39a5, Slc39a6, Slc39a7, Slc39a8, Slc39a9, Slc3a2, Slc41a1, Slc45a3, Slc46a3, Slc48a1, Slc49a4, Slc4a11, Slc4a2, Slc4a7, Slc4a8, Slc52a2, Slc5a3, Slc5a6, Slc60a1, Slc61a1, Slc66a1,
Slc66a2, Slc66a3, Slc68a1, Slc68a2, Slc6a19, Slc6a8, Slc72a1, Slc75a1, Slc7a1, Slc7a5, Slc7a6, Slc7a6os, Slc8b1, Slc9a1, Slc9a2, Slc9a4, Slc9a5, Slc9a8, Slc9b2, Slco2b1, Slco3a1, Slco4a1, Slco5a1, Slf1, Slf2,
Slfn1, Slfn2, Slfn8, Slfn9, Slirp, Slk, Slmap, Sltm, Slx1b, Slx4, Slx4ip, Slx9, Smad1, Smad3, Smad4, Smad7, Smagp, Smap1, Smap2, Smarca1, Smarca4, Smarca5, Smarcad1, Smarcc1, Smarcc2,
Smarcd1, Smarcd2, Smarcd3, Smc1a, Smc2, Smc3, Smc4, Smc5, Smc6, Smchd1, Smcr8, Smdt1, Smg1, Smg5, Smg6, Smg7, Smg8, Smg9, Smim10l1, Smim11, Smim12, Smim13, Smim14, Smim3, Smim30,
Smim33, Smim7, Smim8, Smn1, Smndc1, Smox, Smpd1, Smpd5, Smpdl3b, Sms, Smu1, Smurf1, Smyd2, Smyd3, Smyd4, Smyd5, Snai1, Snai3, Snap23, Snap29, Snap47, Snapc1, Snapc2, Snapc3, Snapc4,
Snapc5, Snapin, Snd1, Snf8, Snhg16, Snip1, Snrnp200, Snrnp25, Snrnp27, Snrnp35, Snrnp40, Snrnp70, Snrpa1, Snrpb, Snrpb2, Snrpc, Snrpd1, Snrpd2, Snrpd3, Snrpe, Snrpf, Snrpg, Sntb2, Sntg2, Snu13,
Snupn, Snw1, Snx1, Snx11, Snx12, Snx13, Snx14, Snx15, Snx16, Snx17, Snx18, Snx2, Snx25, Snx27, Snx29, Snx3, Snx30, Snx32, Snx33, Snx5, Snx6, Snx8, Snx9, Soat2, Socs1,
Socs2, Socs3, Socs4, Socs5, Sod1, Sod2, Son, Sorcs2, Sos2, Sowahb, Sowahc, Sox21, Sp1, Sp100, Sp110, Sp2, Sp3, Sp4, Sp6, Spa17, Spaca6, Spag1, Spag5, Spag6, Spag7,
Spag9, Spart, Spata1, Spata13, Spata17, Spata18, Spata2, Spata20, Spata2l, Spata31e2, Spata32, Spata33, Spata6l, Spc24, Spc25, Spcs1, Spcs2, Spcs3, Spdl1, Spdya, Spdye4b, Specc1, Specc1l, Speer1f, Spef1,
Spef2, Spg11, Spg7, Sphk1, Sphk2, Spice1, Spin1, Spink10, Spink2, Spint1, Spmip2, Spmip7, Spns1, Spop, Spout1, Spp1, Sppl2a, Sppl2b, Sppl3, Spred1, Spred2, Spred3, Spring1, Sprtn, Spry1,
Spryd4, Spryd7, Spsb1, Spsb3, Sptan1, Sptbn1, Sptbn4, Sptlc1, Sptssa, Spty2d1, Spx, Sqstm1, Sra1, Srcap, Srcin1, Srd5a3, Srebf1, Srebf2, Srek1ip1, Srfbp1, Srgap2, Srgn, Sri, Srl, Srm,
Srp14, Srp19, Srp68, Srp72, Srp9, Srpk1, Srpra, Srprb, Srr, Srrd, Srrm1, Srrm2, Srrm3, Srrt, Srsf1, Srsf10, Srsf11, Srsf2, Srsf3, Srsf4, Srsf6, Srsf7, Srsf9, Srxn1, Ss18l1,
Ss18l2, Ssb, Ssbp1, Ssbp2, Ssc4d, Ssc5d, Ssh2, Ssmem1, Ssna1, Ssr1, Ssr2, Ssr3, Ssr4, Ssrp1, Sstr2, Ssu72, St13, St3gal3, St3gal4, St6gal1, St6galnac4, St6galnac6, St7, St7l, St8sia1,
St8sia4, St8sia6, Stab1, Stac2, Stag1, Stag2, Stag3, Stam, Stam2, Stambp, Stambpl1, Stap2, Stard10, Stard3, Stard5, Stard7, Stard9, Stat3, Stat5a, Stat5b, Stat6, Stau1, Stil, Stim1, Stim2,
Sting1, Stip1, Stk10, Stk11, Stk11ip, Stk16, Stk24, Stk25, Stk32c, Stk36, Stk38l, Stk4, Stk40, Stkld1, Stmn1, Stn1, Stom, Stoml1, Stoml2, Ston1, Ston2, Stpg1, Stpg2, Stra6, Strada,
Stradb, Strap, Strbp, Strip1, Strn3, Stt3a, Stum, Stx11, Stx12, Stx16, Stx18, Stx2, Stx4a, Stx5a, Stx6, Stx7, Stx8, Stxbp2, Stxbp3, Stxbp4, Stxbp5, Styk1, Styx, Styxl1, Sub1,
Sucla2, Suclg1, Suco, Suds3, Sufu, Sugct, Sugp1, Sugp2, Sugt1, Sult2b1, Sumf1, Sumf2, Sumo1, Sumo2, Sumo3, Sun1, Sun2, Supt16, Supt20, Supt3, Supt4a, Supt5, Supv3l1, Surf1, Surf2,
Surf4, Surf6, Susd1, Susd3, Susd6, Suv39h2, Suz12, Sv2c, Svil, Svop, Swi5, Swt1, Syf2, Syk, Sympk, Syn2, Syncrip, Syne2, Synj1, Synj2, Synj2bp, Synpo, Syp, Sypl1, Sys1,
Syt11, Syt12, Syt8, Sytl1, Syvn1, Szrd1, Szt2, Tab1, Tab3, Tacc3, Taco1, Tada1, Tada3, Taf1, Taf10, Taf11, Taf12, Taf13, Taf15, Taf1a, Taf1b, Taf1c, Taf1d, Taf3, Taf4,
Taf4b, Taf5, Taf5l, Taf6, Taf6l, Taf7, Taf8, Taf9, Tafa3, Tagap, Tagln2, Tal1, Tal2, Tamm41, Tanc1, Tango6, Tank, Taok1, Taok3, Tap1, Tapbp, Tapbpl, Tapt1, Tarbp2, Tars1,
Tars2, Tas1r1, Tasor2, Tasp1, Tatdn1, Tatdn2, Tatdn3, Tax1bp1, Tax1bp3, Tbc1d10a, Tbc1d10b, Tbc1d12, Tbc1d13, Tbc1d14, Tbc1d15, Tbc1d17, Tbc1d19, Tbc1d2, Tbc1d20, Tbc1d22a, Tbc1d22b, Tbc1d23, Tbc1d24, Tbc1d25, Tbc1d31,
Tbc1d32, Tbc1d4, Tbc1d7, Tbc1d8b, Tbc1d9b, Tbcc, Tbccd1, Tbcd, Tbce, Tbcel, Tbck, Tbk1, Tbkbp1, Tbl1xr1, Tbl3, Tbp, Tbpl1, Tbrg4, Tbx21, Tbxas1, Tcam1, Tcea1, Tceal9, Tceanc2, Tcerg1,
Tcf12, Tcf24, Tcf25, Tcf3, Tcf4, Tchp, Tcof1, Tcp1, Tcp11l2, Tcta, Tctn1, Tctn3, Tdg, Tdp1, Tdp2, Tdrd3, Tdrkh, Tec, Tecpr1, Tecpr2, Tedc2, Teddm2, Tef, Tefm, Telo2,
Tent2, Tent4a, Tent4b, Tent5a, Tent5d, Tepsin, Terf1, Terf2, Terf2ip, Tert, Tesk1, Tesmin, Tespa1, Tet2, Tex10, Tex14, Tex15, Tex2, Tex261, Tex30, Tex48, Tfam, Tfb1m, Tfb2m, Tfdp2,
Tfe3, Tfeb, Tfg, Tfip11, Tfpt, Tfr2, Tfrc, Tg, Tgds, Tgfb1, Tgfb3, Tgfbr2, Tgfbrap1, Tgif1, Tgif2, Tgm2, Tgs1, Tgtp1, Tgtp2, Tha1, Thada, Thap1, Thap11, Thap12, Thap2,
Thap4, Thap7, Them4, Themis, Themis2, Thg1l, Thnsl1, Thoc1, Thoc2, Thoc3, Thoc6, Thop1, Thrap3, Thtpa, Thumpd1, Thumpd3, Thyn1, Tia1, Tial1, Tiam1, Ticam1, Ticrr, Tigd2, Tigd5, Tigit,
Timcc, Timeless, Timm10, Timm10b, Timm13, Timm17a, Timm17b, Timm21, Timm22, Timm23, Timm29, Timm44, Timm50, Timm8b, Timm9, Timmdc1, Timp1, Tinf2, Tiparp, Tipin, Tirap, Tjap1, Tjp2, Tkt, Tlcd1,
Tlcd2, Tlcd3a, Tlcd4, Tldc2, Tle1, Tle3, Tle4, Tle6, Tlk1, Tln1, Tlnrd1, Tlr6, Tlr7, Tm2d1, Tm2d3, Tm9sf1, Tm9sf2, Tm9sf3, Tm9sf4, Tma16, Tma7, Tmbim1, Tmbim4, Tmbim6, Tmc6,
Tmc8, Tmcc1, Tmcc2, Tmcc3, Tmco1, Tmco4, Tmco6, Tmed2, Tmed3, Tmed4, Tmed5, Tmed7, Tmed9, Tmem101, Tmem106b, Tmem106c, Tmem108, Tmem109, Tmem11, Tmem116, Tmem120b, Tmem123, Tmem125, Tmem126a, Tmem126b,
Tmem127, Tmem128, Tmem129, Tmem131, Tmem135, Tmem138, Tmem140, Tmem147, Tmem14a, Tmem151a, Tmem154, Tmem160, Tmem161a, Tmem161b, Tmem163, Tmem164, Tmem167, Tmem167b, Tmem168, Tmem170b, Tmem175, Tmem177, Tmem179b, Tmem18, Tmem183a,
Tmem184b, Tmem184c, Tmem185b, Tmem186, Tmem19, Tmem192, Tmem203, Tmem208, Tmem209, Tmem214, Tmem216, Tmem217, Tmem219, Tmem220, Tmem222, Tmem223, Tmem229b, Tmem230, Tmem234, Tmem237, Tmem240, Tmem245, Tmem248, Tmem25, Tmem256,
Tmem258, Tmem260, Tmem263, Tmem267, Tmem270, Tmem275, Tmem278, Tmem33, Tmem35b, Tmem38b, Tmem39a, Tmem41b, Tmem42, Tmem43, Tmem53, Tmem60, Tmem63a, Tmem63b, Tmem65, Tmem68, Tmem69, Tmem70, Tmem71, Tmem79, Tmem80,
Tmem86a, Tmem87a, Tmem87b, Tmem9, Tmem94, Tmem97, Tmf1, Tmigd1, Tmod3, Tmpo, Tmprss7, Tmsb10, Tmsb4x, Tmtc1, Tmtc2, Tmtc4, Tmub2, Tmx1, Tmx3, Tmx4, Tnfaip1, Tnfaip3, Tnfaip6, Tnfaip8, Tnfaip8l1,
Tnfaip8l2, Tnfrsf12a, Tnfrsf13b, Tnfrsf18, Tnfrsf1a, Tnfrsf1b, Tnfrsf21, Tnfrsf23, Tnfrsf25, Tnfrsf8, Tnfrsf9, Tnfsf10, Tnfsf11, Tnfsf14, Tnfsf8, Tnfsf9, Tnik, Tnip1, Tnip2, Tnip3, Tnk2, Tnks, Tnks2, Tnnc2, Tnni3,
Tnnt1, Tnpo1, Tnpo3, Tnrc6c, Tns1, Tns3, Tob1, Tob2, Toe1, Togaram1, Tollip, Tom1l2, Tomm20, Tomm22, Tomm34, Tomm40l, Tomm5, Tomm6, Tomm7, Tomm70a, Top1, Top1mt, Top2a, Top2b, Top3a,
Top3b, Top6bl, Topbp1, Topors, Tor1a, Tor1aip1, Tor1aip2, Tor1b, Tor2a, Tor3a, Tor4a, Tox, Tox4, Tpbg, Tpd52, Tpd52l2, Tpgs1, Tpm1, Tpm3, Tpm4, Tpp1, Tpp2, Tpr, Tpra1, Tprn,
Tpt1, Tpx2, Tra2a, Tra2b, Trabd, Tradd, Traf1, Traf2, Traf3, Traf3ip2, Traf3ip3, Traf4, Traf5, Traf6, Traf7, Trafd1, Traj7, Trak2, Trap1, Trappc1, Trappc10, Trappc11, Trappc12, Trappc13, Trappc14,
Trappc2b, Trappc2l, Trappc3, Trappc3l, Trappc4, Trappc5, Trappc6a, Trappc8, Trappc9, Trav6n-6, Trbc1, Trbj1-1, Trbv1, Trbv12-1, Trbv13-1, Trbv15, Trbv19, Trbv2, Trbv31, Trdmt1, Trdv4, Trex1, Trgv7, Triap1, Trib1,
Trim12c, Trim13, Trim14, Trim17, Trim2, Trim21, Trim23, Trim24, Trim25, Trim26, Trim3, Trim30a, Trim30b, Trim34a, Trim34b, Trim37, Trim39, Trim41, Trim44, Trim45, Trim46, Trim56, Trim59, Trim65, Trim68,
Trim71, Trim8, Trim9, Triobp, Trip11, Trip12, Trip13, Trip4, Trir, Trit1, Trmo, Trmt1, Trmt10a, Trmt10b, Trmt11, Trmt112, Trmt13, Trmt1l, Trmt2a, Trmt44, Trmt5, Trmt6, Trmt61a, Trmu, Trnau1ap,
Trnt1, Trp53, Trp53bp2, Trp53i11, Trp53inp1, Trp53rka, Trp53rkb, Trpc4ap, Trpm4, Trpm7, Trpm8, Trps1, Trrap, Trub1, Tsacc, Tsc1, Tsc22d1, Tsc22d2, Tsc22d3, Tsc22d4, Tsen15, Tsen2, Tsen34, Tsen54, Tsfm,
Tsg101, Tsga10, Tshr, Tshz1, Tsku, Tsn, Tsnax, Tsnaxip1, Tspan13, Tspan14, Tspan5, Tspo, Tspyl1, Tspyl2, Tspyl4, Tsr1, Tsr2, Tsr3, Tssc4, Tssk6, Tst, Tstd2, Ttbk2, Ttc1, Ttc14,
Ttc16, Ttc17, Ttc19, Ttc24, Ttc27, Ttc33, Ttc38, Ttc39b, Ttc39d, Ttc4, Ttc41, Ttc5, Ttf1, Tti1, Tti2, Ttk, Ttll1, Ttll11, Ttll13, Ttll4, Ttll5, Ttpal, Ttyh3, Tuba1a, Tuba1b,
Tuba1c, Tuba4a, Tubb2a, Tubb2b, Tubb4b, Tubb5, Tubd1, Tube1, Tubg1, Tubgcp2, Tubgcp3, Tubgcp4, Tubgcp5, Tubgcp6, Tufm, Tulp3, Tulp4, Tusc1, Tusc2, Tusc3, Tut1, Tut7, Tvp23b, Twf1, Twf2,
Twnk, Txk, Txlnb, Txn1, Txn2, Txndc11, Txndc12, Txndc15, Txndc16, Txndc17, Txndc5, Txndc9, Txnip, Txnl1, Txnl4a, Txnl4b, Txnrd1, Tyms, Tysnd1, Tyw1, Tyw2, Tyw3, Tyw5, U2af1, U2af1l4,
U2af2, U2surp, Uap1, Uap1l1, Uba1, Uba2, Uba3, Uba52, Uba6, Uba7, Ubac1, Ubac2, Ubald1, Ubald2, Ubap1, Ubap2, Ubap2l, Ubb, Ubc, Ube2b, Ube2c, Ube2d1, Ube2d3, Ube2e2, Ube2e3,
Ube2f, Ube2g1, Ube2g2, Ube2h, Ube2i, Ube2j1, Ube2j2, Ube2k, Ube2l3, Ube2m, Ube2n, Ube2q1, Ube2ql1, Ube2s, Ube2t, Ube2v1, Ube2v2, Ube2w, Ube2z, Ube3a, Ube3b, Ube3c, Ube4a, Ubfd1, Ubiad1,
Ubl3, Ubl4a, Ubl5, Ubl7, Ublcp1, Ubn1, Ubn2, Ubox5, Ubp1, Ubqln1, Ubqln4, Ubr1, Ubr3, Ubr4, Ubr5, Ubr7, Ubtd2, Ubxn1, Ubxn11, Ubxn2b, Ubxn4, Ubxn6, Ubxn7, Uchl5, Uck2,
Ucp2, Uevld, Ufl1, Ufm1, Ufsp1, Ufsp2, Ugcg, Ugdh, Uggt1, Uggt2, Ugp2, Uhmk1, Uhrf2, Uimc1, Ulbp1, Ulk1, Ulk2, Ulk4, Umad1, Unc119, Unc119b, Unc13a, Unc13b, Unc13d, Unc45a,
Unc50, Unc5a, Unk, Unkl, Upf1, Upf3a, Upk3bl, Upp1, Uqcc1, Uqcc2, Uqcc3, Uqcc4, Uqcc5, Uqcc6, Uqcr10, Uqcr11, Uqcrc1, Uqcrc2, Uqcrfs1, Uqcrh, Uqcrq, Urb1, Urb2, Urgcp, Uri1,
Urm1, Urod, Uros, Usb1, Use1, Usf1, Usf2, Usf3, Ushbp1, Uso1, Usp1, Usp10, Usp12, Usp14, Usp15, Usp16, Usp18, Usp19, Usp2, Usp20, Usp22, Usp24, Usp27x, Usp28, Usp3,
Usp30, Usp31, Usp32, Usp34, Usp35, Usp36, Usp37, Usp38, Usp39, Usp4, Usp40, Usp42, Usp45, Usp47, Usp48, Usp5, Usp53, Usp6nl, Usp8, Uspl1, Utp11, Utp14a, Utp14b, Utp15, Utp18,
Utp20, Utp23, Utp25, Utp3, Utp4, Utp6, Uvrag, Uvssa, Uxs1, Uxt, Vac14, Vamp1, Vamp2, Vamp4, Vapa, Vapb, Vars1, Vars2, Vasp, Vav1, Vav2, Vbp1, Vcan, Vcf1, Vcf2,
Vcp, Vcpip1, Vcpkmt, Vdac1, Vdac2, Vdac3, Vegfa, Vezt, Vgf, Vgll4, Vhl, Vim, Vipas39, Virma, Vkorc1, Vkorc1l1, Vldlr, Vma12, Vma21, Vma22, Vmac, Vmn1r4, Vmp1, Vpreb1a, Vps11,
Vps13a, Vps13b, Vps13d, Vps18, Vps25, Vps26a, Vps26b, Vps28, Vps29, Vps33a, Vps33b, Vps35, Vps35l, Vps36, Vps37a, Vps37b, Vps41, Vps45, Vps4b, Vps50, Vps51, Vps52, Vps53, Vps72, Vps8,
Vps9d1, Vrk1, Vrk2, Vrk3, Vta1, Vti1a, Vti1b, Vwa1, Vwa5a, Wac, Wars1, Wasf2, Washc1, Washc2, Washc3, Washc4, Washc5, Wasl, Wbp1, Wbp11, Wbp1l, Wbp4, Wdcp, Wdfy1, Wdfy2,
Wdhd1, Wdpcp, Wdr1, Wdr11, Wdr12, Wdr18, Wdr19, Wdr24, Wdr25, Wdr3, Wdr31, Wdr35, Wdr36, Wdr37, Wdr38, Wdr4, Wdr41, Wdr43, Wdr44, Wdr45, Wdr45b, Wdr47, Wdr48, Wdr5, Wdr53,
Wdr54, Wdr55, Wdr59, Wdr5b, Wdr7, Wdr70, Wdr73, Wdr74, Wdr75, Wdr76, Wdr77, Wdr81, Wdr82, Wdr83, Wdr83os, Wdr89, Wdr90, Wdr91, Wdr93, Wdsub1, Wdtc1, Wfdc11, Wfdc21, Wfdc3, Wfs1,
Whamm, Whr1, Wipf1, Wipf2, Wipi1, Wipi2, Wiz, Wnk1, Wnt10b, Wnt11, Wnt7a, Wrap53, Wrn, Wrnip1, Wsb1, Wsb2, Wtap, Wwox, Wwp1, Xab2, Xaf1, Xbp1, Xcl1, Xdh, Xkr5,
Xkr8, Xndc1, Xntrpc, Xpa, Xpc, Xpnpep2, Xpnpep3, Xpo1, Xpo5, Xpo6, Xpo7, Xpot, Xpr1, Xrcc1, Xrcc2, Xrcc3, Xrcc4, Xrcc5, Xrcc6, Xrn1, Xrn2, Xrra1, Xtbd1, Xxylt1, Xylt1,
Yae1d1, Yaf2, Yars1, Yars2, Ybx1, Yeats4, Yes1, Yif1a, Yif1b, Yipf1, Yipf2, Yipf3, Yipf5, Yjefn3, Yju2, Yju2b, Ykt6, Ylpm1, Yme1l1, Ypel3, Ypel4, Ypel5, Yrdc, Ythdc1, Ythdf1,
Ythdf2, Ythdf3, Ywhab, Ywhae, Ywhag, Ywhah, Ywhaq, Ywhaz, Zap70, Zbed4, Zbed6, Zbp1, Zbtb1, Zbtb10, Zbtb11, Zbtb14, Zbtb17, Zbtb18, Zbtb22, Zbtb24, Zbtb25, Zbtb26, Zbtb3, Zbtb32, Zbtb33,
Zbtb34, Zbtb37, Zbtb38, Zbtb4, Zbtb40, Zbtb41, Zbtb43, Zbtb44, Zbtb48, Zbtb49, Zbtb6, Zbtb7a, Zbtb9, Zc3h10, Zc3h11a, Zc3h12a, Zc3h12d, Zc3h13, Zc3h14, Zc3h15, Zc3h18, Zc3h3, Zc3h4, Zc3h6, Zc3h7a,
Zc3h8, Zc3hav1, Zc3hc1, Zcchc10, Zcchc17, Zcchc2, Zcchc4, Zcchc7, Zcchc8, Zcchc9, Zcrb1, Zcwpw1, Zdhhc12, Zdhhc13, Zdhhc14, Zdhhc16, Zdhhc17, Zdhhc2, Zdhhc20, Zdhhc21, Zdhhc24, Zdhhc3, Zdhhc4, Zdhhc5, Zdhhc6,
Zdhhc7, Zdhhc9, Zeb1, Zeb2, Zer1, Zfand1, Zfand2a, Zfand5, Zfas1, Zfat, Zfc3h1, Zfhx2, Zfp1006, Zfp110, Zfp113, Zfp12, Zfp128, Zfp141, Zfp142, Zfp143, Zfp146, Zfp148, Zfp157, Zfp169, Zfp180,
Zfp182, Zfp184, Zfp189, Zfp202, Zfp207, Zfp213, Zfp217, Zfp219, Zfp24, Zfp248, Zfp26, Zfp260, Zfp266, Zfp27, Zfp276, Zfp277, Zfp28, Zfp280b, Zfp280d, Zfp281, Zfp286, Zfp287, Zfp292, Zfp319, Zfp322a,
Zfp324, Zfp326, Zfp335, Zfp341, Zfp346, Zfp35, Zfp36, Zfp365, Zfp367, Zfp369, Zfp36l1, Zfp382, Zfp383, Zfp384, Zfp386, Zfp39, Zfp397, Zfp398, Zfp40, Zfp407, Zfp408, Zfp41, Zfp410, Zfp414, Zfp420,
Zfp426, Zfp429, Zfp438, Zfp442, Zfp444, Zfp446, Zfp455, Zfp456, Zfp457, Zfp458, Zfp459, Zfp46, Zfp467, Zfp472, Zfp473, Zfp507, Zfp51, Zfp511, Zfp512, Zfp512b, Zfp513, Zfp518a, Zfp524, Zfp526, Zfp54,
Zfp560, Zfp563, Zfp566, Zfp568, Zfp574, Zfp58, Zfp592, Zfp593, Zfp595, Zfp597, Zfp598, Zfp60, Zfp607b, Zfp617, Zfp619, Zfp62, Zfp622, Zfp628, Zfp638, Zfp639, Zfp64, Zfp646, Zfp65, Zfp652, Zfp655,
Zfp658, Zfp661, Zfp663, Zfp664, Zfp668, Zfp672, Zfp677, Zfp68, Zfp687, Zfp688, Zfp689, Zfp69, Zfp691, Zfp696, Zfp703, Zfp706, Zfp707, Zfp708, Zfp712, Zfp715, Zfp719, Zfp729a, Zfp729b, Zfp740, Zfp746,
Zfp747, Zfp748, Zfp759, Zfp764l1, Zfp772, Zfp786, Zfp787, Zfp788, Zfp790, Zfp800, Zfp809, Zfp810, Zfp82, Zfp821, Zfp825, Zfp827, Zfp84, Zfp846, Zfp85, Zfp850, Zfp865, Zfp866, Zfp868, Zfp87, Zfp871,
Zfp874b, Zfp90, Zfp91, Zfp932, Zfp933, Zfp937, Zfp94, Zfp940, Zfp945, Zfp948, Zfp949, Zfp950, Zfp952, Zfp953, Zfp954, Zfp956, Zfp958, Zfp959, Zfp961, Zfp975, Zfpl1, Zfpm1, Zfr, Zfr2, Zfyve1,
Zfyve16, Zfyve19, Zfyve21, Zfyve26, Zfyve27, Zgpat, Zgrf1, Zhx1, Zhx2, Zik1, Zkscan1, Zkscan14, Zkscan17, Zkscan3, Zkscan5, Zkscan6, Zmat1, Zmat2, Zmat3, Zmat5, Zmiz1, Zmiz2, Zmpste24, Zmym1, Zmym4,
Zmym6, Zmynd12, Zmynd19, Zmynd8, Znfx1, Zng1, Znhit1, Znhit2, Znhit3, Znhit6, Znrd2, Znrf2, Znrf3, Zpbp, Zpbp2, Zpr1, Zranb1, Zranb2, Zranb3, Zrsr2, Zrsr2-ps1, Zscan12, Zscan2, Zscan20, Zscan21,
Zscan22, Zscan25, Zscan29, Zswim3, Zswim4, Zswim6, Zswim7, Zswim8, Zswim9, Zup1, Zw10, Zwint, Zxdc, Zyg11b, Zyx, Zzef1, Zzz3
